bronchiectasis
Danio rerio, Alliance of Genome Resources disease annotations

A bronchial disease that is a chronic inflammatory condition of one or more bronchi or bronchioles marked by dilatation and loss of elasticity of the walls resulting from damage to the airway wall leading to the formation of small sacs on the bronchial wall and impairment of cilia mobility in the lung. Inflammation of the bronchial wall increases mucus secretion which serves as a breeding ground for bacteria. Bronchiectasis is caused by repeated respiratory infections, immune deficiency disorders, hereditary disorders (cystic fibrosis or primary ciliary dyskinesia), mechanical factors (inhaled object or a lung tumor) or inhaling toxic substances.

Identifier: DOID:9563
Synonyms: bronchiectases; Polynesian bronchiectasis
Parent terms: is a bronchial disease
Child terms with annotated genes: Kartagener syndrome (22); bronchiectasis 1 (1)
Evidence codes: IEA electronic annotation

Associated genes (17):
- cftr (CF transmembrane conductance regulator): implicated via orthology, IEA based on CFTR (Hsa)
- chia.1 (chitinase, acidic.1): implicated via orthology, IEA based on CHIT1 (Hsa)
- chia.2 (chitinase, acidic.2): implicated via orthology, IEA based on CHIT1 (Hsa)
- chia.3 (chitinase, acidic.3): implicated via orthology, IEA based on CHIT1 (Hsa)
- chia.4 (chitinase, acidic.4): implicated via orthology, IEA based on CHIT1 (Hsa)
- chia.5 (chitinase, acidic.5): implicated via orthology, IEA based on CHIT1 (Hsa)
- gc (GC vitamin D binding protein): implicated via orthology, IEA based on GC (Hsa)
- hbl1 (hexose-binding lectin 1): marker via orthology, IEA based on MBL2 (Hsa)
- hbl2 (hexose-binding lectin 2): marker via orthology, IEA based on MBL2 (Hsa)
- hbl4 (hexose-binding lectin 4): marker via orthology, IEA based on MBL2 (Hsa)
- il1b (interleukin 1, beta): marker via orthology, IEA based on IL1B (Hsa)
- mbl2 (mannose binding lectin 2): marker via orthology, IEA based on MBL2 (Hsa)
- mmp9 (matrix metallopeptidase 9): marker via orthology, IEA based on MMP9 (Hsa)
- tap1 (transporter 1, ATP-binding cassette, sub-family B (MDR/TAP)): implicated via orthology, IEA based on TAP1 (Hsa)
- tnfa (tumor necrosis factor a (TNF superfamily, member 2)): marker via orthology, IEA based on TNF (Hsa)
- tnfb (tumor necrosis factor b (TNF superfamily, member 2)): marker via orthology, IEA based on TNF (Hsa)
- wfdc2 (WAP four-disulfide core domain 2): implicated via orthology, IEA based on WFDC2 (Hsa)

Further genes annotated to more specific terms (18):
dnai2b odad2 dnai2a foxj1a daw1 drc1 ap1b1 dnaaf3 slit2 dnah9l dnai1.2 odad3 ccdc39 ciroz dnai1.1 dnah5 foxj1b si:dkey-233k19.3
